ZNF75D (zinc finger protein 75D)
Homo sapiens, ChEA3 tissue library, osteoblast

Content: genes co-expressed with the factor in samples of this tissue

Co-expressed genes (300):
UBR2, ZC3H11A, PIKFYVE, TRAPPC11, HECTD1, MON2, VPS13D, ZNF780B, UBN2, ZBTB40, LRRC37A16P, FKBP9, SPG11, TMEM184C, LONP2, SETX, ZNF615, TEP1, KMT2C, BRD10, MED23, NCOA2, ASH1L, CPD, ZNF81,
DOP1A, ANKIB1, KRIT1, ATG2B, KIDINS220, MPDZ, MIA3, PLEKHM3, ZKSCAN8, WDFY3, MKLN1, UBE4A, SNRK, ITSN2, ARHGEF12, TMEM248, ZYG11B, TRAPPC8, ZNF623, USP24, VPS50, EIF2AK3, USP34, KIF27, DENND4C,
VPS13B, ZNF12, ZKSCAN1, SH3GL1P1, HECTD4, EXOC8, RALGAPA1, TOR1AIP1, ECPAS, AASDH, TMCC1, NOTCH2, ZNF436, BLTP1, CMTR2, PCNX1, JMY, MTMR3, SMAD4, DMXL1, LCA5, DNAJC13, WDR11, ZNF510, SNX13,
TRIM13, VWA8, ZNF491, BBS9, FRS2, GOLM2, SPTBN1, AGO4, ZSCAN29, INPP4A, ZBTB1, SMG1, ARHGEF11, ACAP2, EPS15, ZRANB1, UBR5, SNX19, ZZEF1, ZNF236, RBM12B, KLHL36, CDH11, ZXDA, ZNF658,
ATAD2B, XRN1, DENND11, INVS, HEATR5B, ATM, ARHGAP12, MAN1A2, DNAJC16, RIPK1, ZNF234, ZNF221, CPLANE1, MTDH, ZNF354C, USP38, NSD3, TTBK2, MED13, TOGARAM1, HERC1, TBC1D5, INO80D, NF1, TNKS,
BBS12, MLH3, PSEN1, SF3B1, CDK13, BRAF, ZNF417, SUDS3, MED13L, RUFY3, ZNF224, MAPK14, FBXL4, RANBP2, TRIM4, DYRK1A, ARFGEF1, WDR7, UBR4, ZNF573, PTPN13, SCYL3, ZNF879, ZFYVE9, SLC30A7,
SKIC3, ZNF181, TSC1, PRR14L, GPBP1L1, CAPN7, KIRREL1, RHOBTB1, CASD1, NUFIP2, COG3, EFCAB14, PDXDC2P, LNPEP, PFN1P2, TK2, SP1, TP53BP1, AASS, TAF1, ZNF570, SHPRH, ANKRD17, BPTF, ZSCAN23,
WASHC4, PRKAR1A, ZNF638, FAT4, ZBTB41, CEP350, GPATCH2L, CLIP4, TNKS2, ABCA5, MCC, ZNF17, WDR19, CLDN18, POFUT3, SNX29, ZBED6, ARNT, DCAF17, RAB11FIP1P1, DDI2, MYCBP2, PCDH18, TTC28, HMBOX1,
KCTD18, ATP11B, TUT7, IL6ST, TM9SF2, DMXL2, UVSSA, ADCY9, KDM5A, C6orf89, SEC31A, ZNF304, ZNF227, TMEM106B, ZNF112, TMEM260, DSTYK, PIGN, ESYT2, BRWD1, TPP2, RELCH, FNDC3B, TRPM7, PEAK1,
TBCEL, GLG1, PCF11, CDC42BPA, ARID4B, BIRC6, ZNF772, DCDC2B, FAM185A, ELK4, USP9X, MARCHF8, ZNF225, RNASEL, ZBTB11, RAD52, PDGFRA, ASB8, PAN3, PTPRG, STX17, KANSL1, ADD3, ASB7, NAA30,
RBMS3, RB1CC1, ATRN, TTC3, ZNF132, ZNF808, ZXDB, ULK2, ZNF148, SPATA6, FAM171B, ZNF776, APPBP2, ASAP3, STAG3, RP11-632K20.7, PUM1, TASOR, BMS1P2, UBE4B, MBTPS1, NSD1, SGMS1, EXOC6B, TRIP12,
HCFC2, ZNF134, RNF139, TP53INP1, ZNF398, ZSCAN20, ZNF800, CYP1B1, TDRD3, ANKRD50, OSMR, FBN1, DNAH1, HELZ, PLEKHA8, NNT, SAMD8, PIK3CA, ATP9A, BBX, DOCK1, ZNF761, RBM33, ZBTB43, EPM2AIP1
